Organism: Homo sapiens
Source: Human Phenotype Ontology gene annotations

Genes with this phenotype in their diseases (2):
- CYP26C1 (cytochrome P450 family 26 subfamily C member 1): focal facial dermal dysplasia type IV (OMIM:614974)
- TWIST2 (twist family bHLH transcription factor 2): focal facial dermal dysplasia type III (OMIM:227260, 23/23)

Phenotype: Bitemporal forceps marks
Bilateral temporal scarlike defects, which are said to resemble forceps marks.
Identifier: HP:0011336
Synonyms: Bitemporal aplasia cutis congenita; Congenital ectodermal dysplasia of the face; Congenital, bilateral, scarlike facial lesions
Parent terms: is a Abnormality of the periorbital region
